Disease: hyperphosphatasia with impaired intellectual development syndrome 4
Species: Xenopus tropicalis
Database: Alliance of Genome Resources disease annotations
Description: A hyperphosphatasia with impaired intellectual development syndrome that has material basis in homozygous or compound heterozygous mutation in the PGAP3 gene on chromosome 17q12.
Identifier: DOID:0070436
Synonyms: glycosylphosphatidylinositol biosynthesis defect 10; glycosylphosphatidylinositol biosynthesis defect 62; GPIBD10; GPIBD62; HPMRS4; HYPERPHOSPHATASIA WITH INTELLECTUAL DISABILITY SYNDROME 4
Parent terms: is a hyperphosphatasia with impaired intellectual development syndrome; is a Glycosylphosphatidylinositol Deficiency
Evidence codes: IEA electronic annotation

Associated genes (1):
- pgap3 (post-GPI attachment to proteins 3): implicated via orthology, IEA based on PGAP3 (Hsa)
